Set: PCK1
Species: Homo sapiens
Database: Harmonizome dataset Pathway Commons Protein-Protein Interactions
Description: phosphoenolpyruvate carboxykinase 1 (soluble). This gene is a main control point for the regulation of gluconeogenesis. The cytosolic enzyme encoded by this gene, along with GTP, catalyzes the formation of phosphoenolpyruvate from oxaloacetate, with the release of carbon dioxide and GDP. The expression of this gene can be regulated by insulin, glucocorticoids, glucagon, cAMP, and diet. Defects in this gene are a cause of cytosolic phosphoenolpyruvate carboxykinase deficiency. A mitochondrial isozyme of the encoded protein also has been characterized. [provided by RefSeq, Jul 2008] (NCBI Entrez Gene Database, 5105)
Link: http://www.ncbi.nlm.nih.gov/gene/5105
Set type: interacting protein
Association: protein-protein associations from low-throughput or high-throughput protein-protein interaction data
Measurement: association by data aggregation

Genes (74):
ABCB7, ACTB, APP, ATP2A1, BAG6, BSG, C1QBP, C1R, CALM1, CCT2, CCT4, CCT5, CPT1A, CUL5, DDX21, DDX3X, DNAJA1, ELOC, EP300, FAF2, FASN, FBXO25, GIGYF2, GNA12, GNAI1,
GNAS, GPHN, HLA-B, HLA-C, HNF1A, HNF4A, HSPA1L, HSPD1, IKBKG, IRS4, LDHA, LPCAT1, MAGED1, MAGED2, MYLK2, NUP62, ONECUT1, PSMA2, PSMA5, PSMB1, PSMB4, PSMB7, PSMC1, PSMC2, PSMC4,
PSMC5, PSMD12, PSMD14, PSMD2, PSMD6, RPL10L, RPL14, RPL23, RPL4, RPLP0, RPS15A, RPS3, RPS3A, RPS6, SIRT2, SKP1, SQSTM1, SRPRB, TCP1, TSC22D3, UBC, UBR5, USP11, YWHAQ
